Organism: Homo sapiens
Source: ChEA3 tissue library, brain
Content: genes co-expressed with the factor in samples of this tissue

Co-expressed genes (300):
AC008171.1 SYNE2 UGT1A1 ALPK1 GALR1 LINC02898 RP11-453N18.1 RDH16 HTN1 PCDHGA1 TMPRSS11B LDHAL6CP DPYSL2 ANKRD44 MLLT3 PARP15 IKZF3 RP11-307A17.2 TIGD1 RP11-498M14.2 C1QL1P1 GSTO2 AKR1B15 KCNK6 PDK1
BAZ2B H1-1 RP11-123N4.4 RP11-526A4.1 PINLYP NXNL2 RP1-76C18.1 LRP12 SLFN12L UTS2B INSL6 ADH4 RP11-673D15.7 SPATA6L TPH2 MASP1 KIR3DX1 TECRL KCNE1 TMEM236 PTGIR CFAP69 ACSM2A ETNK1 TUBA1A
SLC30A2 CYSLTR1 ZC3H11D NIBAN3 TNRC6B HTRA4 RP11-86K22.1 C12orf60 RP11-749H20.3 ZNF665 RP11-153M7.3 PHIP GADL1 CTD-2554C21.2 RAB2B KLRD1 ZNF780A ZNF774 CCDC66 NFIA VN1R76P PPIP5K2 AC074290.1 AP002962.1 TOGARAM2
CLEC17A MORN3 THRAP3 PDE6A MYLK3 LECT2 CYP1A2 ANKRD36C FTH1P24 REXO1L1P STON2 ANKRD20A19P TRAPPC3L FOXG1 CCDC162P CLN5 ANKRD10 CRACR2A CASP14 CTCFL UGGT2 SLC5A1 SREK1 PRDM14 AL023806.1
TMEM154 EVI5 AGO3 AICDA CSNK1A1 DHRS2 DAAM1 SLC14A2 TMEM212 PTBP2 ZNF713 BCL11A RIN2 ARHGAP15 SPATA46 CNOT9 RP11-484L7.2 ANKLE1 KCNE4 MDM4 RP13-93L13.1 EIF4E ZNF333 CPN2 HSD17B2
TCF23 PHACTR1 TNFRSF9 RO60 KYNU MAP1B RP11-637O19.3 SRSF10 CRX RP11-10O17.1 ARID2 OR10AD1 LIX1 BMS1P2 AC073065.3 FBXO48 MCTP2 LDHC TMPRSS4 ADGRF1 HTN3 INSR ACSM2B RP11-74M13.4 GRAMD4P3
OCLN CABP4 PUS7L FMO5 TRIM72 NDUFA5P2 EFCAB6 CYP4A11 THOC2 ZBTB8B NPAP1 INO80D ASB4 AC004076.7 OLA1P3 FAM228B KLHL28 MIER1 PKD1L2 RLF PPP6R3 ZNF835 FAM117B PXMP4 PCDHGA8
SFT2D2 NPFFR1 WHAMMP3 SLC22A25 FAM47E SHISAL2A HCAR1 STMN1 TMEM182 ZNF471 G6PC1 MMS22L TMEM33 RP11-568K15.1 VNN3P EFCAB3 MYOM3 SMG1P4 KLRK1 MARCHF6 MOCOS CELA3B AC024560.3 F2RL3 RP5-1000K24.2
C4BPB PRKY UGT2A1 ZNF292 DNAJB7 PCDHA4 LRRC74B RASEF RGPD5 FRK TOR1AIP2 ARID4A CHD9 RP4-635E18.9 SERPINA10 ZNF793 TCF4 GYG2P1 RIMKLB TP53BP1 TMEM105 ATP10B OR4A14P ZNF844 CYP4F8
CFAP107 LCLAT1 MTPAP SNX27 ASTN2 KCNMB1 ZBTB43 ACSM6 POGZ RP11-286N22.8 NHSL1 LHFPL5 NUP107 TLCD2 PRRG4 ARL17A PGBD4 DELEC1 NFIB CDKL1 AKAP13 DYNAP C4orf36 AC008072.1 ALG10B
CCAR1 CAPS2 TRA2A ZNF99 RP11-551L14.4 RNF125 ZNF638 ZNF410 CCDC122 CNOT2 GSDMA GGT6 PCBD2 ADNP ZNF626 ASB3 IYD GFI1B KCNA7 TBC1D24 TTC34 RAP2B BAG4 ASCC1 PHC3
ZNF518A CCDC54 PABPC1P11 FYB2 GSDMB PAN3 RP11-113D6.10 PRKAA2 IQCF3 TBC1D32 HLA-L CEP350 RP11-673C5.1 ABCC9 RP11-646I6.3 DCUN1D4 CEP97 SAG KAT6B AC156455.2 SLC25A16 SIGLEC10 CCNB3P1 INTS6 PPARGC1B

Transcription factor: ZNF285 (zinc finger protein 285)
